# lateral mesoderm development (GO:0048368)

Organism: Danio rerio
Source: FishEnrichr library GO Biological Process GeneRIF Predicted zscore
Set type: genes predicted for the term from their co-expression with genes already linked to it

Genes (110):
sall4, fgf3, apela, wls, pou5f3, hcfc1a, asb11, septin9a, dlx2a, prmt6, dkc1, pcna, fbl, smad5, barx1, lbr, heg1, tdgf1, efnb2b, gata5, pard6gb, dlx1a, cnot8, mapk14a, ddx39ab,
vgll4l, porcnl, lpar2b, avd, dlx5a, cdk9, foxh1, ccne1, ajuba, scn1ba, wdr18, ezh2, snu13b, gsc, plrg1, lft2, bmp10, tbx16, elavl1a, tnpo2a, mych, ptges, desi2, cdc25b, hgfa,
eng, eif4ebp3l, wnt11, sox11b, grhl3, rac1a, ctnna1, vox, pcdh18b, cdk2, tcf21, tor1, flt1, caprin2, hes1, sae1, tpcn2, ncaph, hdac1, cenpw, cdt1, ehd1b, ccnd1, itga5, vrtn,
uhrf1, aurka, trpv4, smarca4a, ror2, nanog, ctcf, rhoua, gdf9, slc43a1a, ncapd2, gpc4, calcrla, cdh1, foxc1b, snai1a, id1, pip5k1aa, elovl7b, esco2, epcam, pak4, akap12b, ssrp1a, brd2a,
unga, sass6, hapln1a, dtl, yap1, dvl2, slc16a3b, smyd5, racgap1, fermt2
